Organism: Saccharomyces cerevisiae S288C
Source: Gene Ontology annotations
Aspect: biological process
Evidence codes: IEA electronic annotation

Genes annotated directly (1):
- COQ1 (trans-hexaprenyltranstransferase): involved in, IEA

Further genes annotated to more specific terms (15):
ARH1 BTS1 CAT5 COQ10 COQ11 COQ2 COQ3 COQ4 COQ5 COQ6 COQ8 COQ9 ERG20 HFD1 YAH1

GO term: quinone biosynthetic process
The chemical reactions and pathways resulting in the formation of quinone.
Identifier: GO:1901663
Synonyms: quinone anabolism; quinone biosynthesis; quinone formation; quinone synthesis
Parent terms: is a ketone biosynthetic process; is a quinone metabolic process
Child terms with annotated genes: ubiquinone biosynthetic process (16)
